# Steroid resistant nephrotic syndrome of childhood

Organism: Homo sapiens
Source: DisGeNET, all sources
Class: Disease or Syndrome

Score 0.3 or more (3):
- SGPL1 (sphingosine-1-phosphate lyase 1)
- COQ6 (coenzyme Q6, monooxygenase)
- TBC1D8B (TBC1 domain family member 8B)

Score 0.1 to 0.3 (7):
NUP93 NUP205 NUP160 NPHS1 NPHS2 NUP133 NUP85

Score below 0.1, mostly text-mined (63):
COQ8B WT1 ACTN4 TRPC6 CRB2 COL4A3 ACE ABCB1 PLCE1 NUP107 ALB EGF LAMB2 TNF APOL1 MAGI2 TBC1D9 CD2AP WDR73 ARSB SERPING1 CD9 CD40 CDC42 EDN1
FAT1 NR3C1 GUK1 HDAC2 HLA-DQA1 IFNG IL2 IL4 MDM4 MIF ABCC1 MSH3 MYO1E NFKB1 PAX2 RELA SYT1 LAGE3 RAB11A KAT2B ARHGEF7 COQ7 AVIL CABIN1 COQ2
SMARCAL1 TPRKB ASCC1 KIRREL1 OSGEP COQ9 XPO5 GORASP1 WNK1 NEIL1 TP53RK KTWS H3P40

UMLS: C3266102
